Organism: Homo sapiens
Source: Alliance of Genome Resources disease annotations
Evidence codes: IAGP association of genotype and phenotype; IDA direct assay; IEA electronic annotation

Associated genes (9):
- BAIAP2 (BAR/IMD domain containing adaptor protein 2): implicated, IAGP PMID:15303240
- DRD2 (dopamine receptor D2): marker via orthology, IEA based on Drd2 (Rno)
- DRD4 (dopamine receptor D4): implicated, IAGP PMID:25258183
- HCN4 (hyperpolarization activated cyclic nucleotide gated potassium channel 4): implicated, IDA PMID:22683190
- HDC (histidine decarboxylase): implicated via orthology, IEA based on Hdc (Mmu) | implicated, IAGP
- MET (MET proto-oncogene, receptor tyrosine kinase): implicated via orthology, IEA based on Met (Mmu)
- SLC6A3 (solute carrier family 6 member 3): implicated via orthology, IEA based on Slc6a3 (Mmu)
- SLITRK1 (SLIT and NTRK like family member 1): implicated, IAGP | implicated via orthology, IEA based on Slitrk1 (Mmu)
- TDO2 (tryptophan 2,3-dioxygenase): implicated, IAGP PMID:8873217

Shown not to apply (1):
- DRD4 : not implicated, IAGP PMID:8725747

Disease: Gilles de la Tourette syndrome
A tic disorder that is characterized by multiple physical (motor) tics and at least one vocal (phonic) tic present for more than a year.
Identifier: DOID:11119
Synonyms: chronic motor and vocal tic disorder; combined multiple motor and vocal tic disorder; Gilles de la Tourette's disease; Gilles De La Tourette's Syndrome; GTS; Guinon's disease
Parent terms: is a syndrome; is a tic disorder; is a basal ganglia disease; is a Nervous System Heredodegenerative Disorders
